Relations of Homo sapiens AKAP7 in MSigDB transcription factor motif sets, through Pathway Commons

AKAP7 has its expression controlled by LEF1; NR3C1; PAX2.